# BxPC-3

Organism: Homo sapiens
Source: Enrichr library DepMap CRISPR GeneDependency CellLines 2023
Set type: genes whose CRISPR knockout reduces the fitness of a cancer cell line
Resource: https://depmap.org/

Genes (362):
CITED4, UBE3D, MARK2, DHX35, CXADR, OR8A1, CWC25, BIRC2, MRE11, ASCC3, RPS2, CCP110, WARS2, ILK, EAF1, C9orf78, RPL35A, RAB7A, RCC1L, NDUFAF3, AQP7, MRPS35, TNPO1, PRAMEF18, RPSA,
MRPL17, MRPS18B, H3C11, UBE2V1, ALG10B, METTL1, PABIR1, DNAJA1, TRAF2, AGAP9, SOWAHC, SSBP3, FOSL1, USP17L13, ARPC2, RCN1, ANKRD49, NASP, TRMT10C, NFE2L3, LARP1, H3-4, CYFIP1, PEF1, KLF5,
PIK3CA, ODR4, H2AC7, HARS2, CDK6, MED25, ZNHIT1, RARS2, UBE2H, RPL13A, ATP5MC2, KRT8, RPL23A, H3C4, ZFP36L1, RNF25, DROSHA, WDR73, IMMT, RRN3, CHD8, SLC39A10, MAEA, RAB6A, RPL21,
ATMIN, MRPS27, DUXA, TYRO3, FBLIM1, NCKAP1, ATP5PF, ENO1, MRPL18, MRPL58, IGLON5, STX4, GPATCH1, SUMO2, NPEPPS, COL26A1, OR4K1, SPRR1A, NIPBL, LCE2C, INHBE, MRPS7, PTCD1, NPM1, PITRM1,
EXT1, XYLT2, COX5B, ZNF217, KIF14, MRPL28, COG2, CNOT9, STEEP1, RNF212B, XAGE3, TSEN34, KRTAP21-1, MRPL24, PRDM10, CCDC12, EIF4H, HSP90AA1, LIN54, GJA3, MRPL46, SETD2, LRRC37A2, VEZT, RPL6,
FARS2, OST4, TM2D3, WDR70, ZZZ3, TYW1B, MRPL51, SAMD4B, PTMS, SPTSSA, CASC3, IGF1R, SNRNP48, AKR1B15, CTC1, EPHA10, ATXN10, B3GAT3, NFYA, UFM1, NSRP1, MRPL23, LIG3, TLN1, GATC,
RPL7L1, TOX4, RPS10, UBE4B, HIKESHI, MRPL19, QRSL1, ALX3, EXT2, ERBB2, EIF5B, EEF1A1, ADH5, MRPL16, UFL1, INTS4, GRAP, TPRKB, POM121, ATP7A, PSMG1, CDC42SE1, ATP23, HNRNPA1, MRPS25,
DPPA3, OR4C46, MRPL12, CIAO2A, LCE1F, RAB10, KMT2D, SMIM3, SHLD2, WDR26, LARS2, ZFC3H1, ARID1A, UBA5, RBM10, ERBB3, CNOT2, MRPL9, DICER1, BTAF1, MRPS28, SLC25A38, ATP5ME, CLK2, COA7,
RARG, STN1, NDUFAF4, SVBP, DEFB129, CKS2, KNTC1, PRCC, NFRKB, MICOS10, MED24, MRPL14, ACACA, TEN1, TUBE1, CYC1, TADA3, MT2A, SNAI2, ID1, MEMO1, PTDSS1, VTI1B, LGALS9, AARS2,
SNRPD3, YEATS2, KRTAP10-9, OR10A4, ADAT2, GLRX5, USP18, APH1A, HSD17B10, RPL36A, ANAPC13, TOR2A, METTL15, CEPT1, SLC35B2, FASN, MPRIP, GRHL2, MRPL50, NDUFA10, TECR, UNC50, ALDOC, TMEM230, TIPRL,
HUS1, COQ2, FAM120A, CIRSR, TIMM8A, GOLGA6L6, KDM8, SUCLA2, MCPH1, ARL6IP4, ZNF91, PDCL3, ATP6V0E1, KRTAP5-3, NISCH, MYBL2, RABIF, TUFM, WDR36, THAP5, TMEM242, EPOP, AIFM1, GGT1, RPRD1B,
TMEM216, CTDNEP1, NDUFB4, BIRC6, STAMBP, JUNB, LST1, MIOS, NRDC, HNRNPA1L2, C18ORF21, RRAGC, CCNB1IP1, NDUFA6, SPRR1B, IDH3A, PTTG1, GATB, HMGN1, SINHCAF, TRIT1, TRAPPC2L, TFAP4, TAFAZZIN, TACC3,
TADA2A, DPH6, TTC7A, NUP35, ISCA1, CLPB, ADAT3, GOLGA6D, TUBB4B, NPB, CD276, NDUFB8, ARHGEF7, BCS1L, NSMCE2, LRRC37B, HNRNPA3, UBC, H3C3, IKBKG, RPL15, TRIM43, KRTAP9-3, POC1A, NDE1,
RTN4IP1, BNIP3, MRPL47, NDUFB6, NDUFB1, ZBTB7A, FCGR1A, SPATA31A7, TMEM165, SMG1, DDX1, SCNM1, UFC1, PPIH, TAF1D, ITGB1, RABGEF1, MRPS6, EFR3A, UBA6, HIGD2A, UQCRQ, KRAS, RABL2A, SSX5,
MRPL40, NDUFS1, NSMCE1, PRB4, MAFF, CHTF8, GON4L, RMI2, RMND5A, COA5, UCHL5, MED10
